Organism: Homo sapiens
Source: GenCC gene-disease validity submissions

Genes (1):
- MYPN (myopalladin): definitive (autosomal recessive, ClinGen) PMID:28017374 PMID:28220527; strong (autosomal recessive, Labcorp Genetics (formerly Invitae)) PMID:28017374 PMID:31133047; strong (autosomal recessive, PanelApp Australia) PMID:28017374 PMID:28220527; strong (autosomal recessive, G2P) PMID:28017374

Disease: MYPN-related myopathy
Identifier: MONDO:0015023
